Organism: Mus musculus
Source: Enrichr library MGI Mammalian Phenotype 2017
Set type: genes associated with a phenotype

Genes (10):
Grm5 Gjd2 Cacna1a Pkd2l1 Slc32a1 Fmr1 Entpd2 Kcnj16 Kcnj11 Stoml3

Gene list: MP:0003477 abnormal nerve fiber response
